Organism: Mus musculus
Source: MSigDB 2026.2.Mm, Mammalian Phenotype Ontology

Members (13):
Pik3ca Angptl4 Clec1b Plcg2 Syk Angpt2 Flt4 Pik3r1 Heg1 Vegfc Sox18 Hras Nras

Gene set: MP_CHYLOUS_ASCITES
the extravasation of milky triglyceride-rich chyle into the peritoneal cavity; often a secondary symptom of neoplasms
Exact source: MP:0012080
